Organism: Homo sapiens
Source: Harmonizome dataset GO Biological Process Annotations 2025
Set type: biological process
Association: gene-biological process associations from curated gene annotations
Measurement: association by literature curation

Genes (29):
BCL9, DKK3, ENG, FOLR2, FST, FSTL1, FSTL3, FSTL4, FSTL5, IL17F, ITGA3, LATS1, LATS2, LTBP4, NREP, PALS1, PCSK6, PRMT1, SFRP4, SMAD2, SMURF2, SOX11, TFAP2B, TGFBR3, TGFBR3L,
TRIM33, TWSG1, XIAP, ZNF703

Set: regulation of transmembrane receptor protein serine/threonine kinase signaling pathway
Any process that modulates the rate, frequency, or extent of the series of molecular signals generated as a consequence of a transmembrane receptor serine/threonine kinase binding to its physiological ligand. (Gene Ontology, GO_0090092)
Link: http://amigo.geneontology.org/amigo/term/GO:0090092
